# PMC9287963-12967 2022 3507 MOESM1 ESM.xlsx-up T Vs N-Unnamed 2

Organism: Homo sapiens
Source: Enrichr library Rummagene signatures
Set type: gene sets mined from supplementary tables of open-access papers
Resource: https://rummagene.com/

Labelled up (208):
PEX1, AKAP11, UPF2, TNK2, RELB, ZDBF2, CATSPERB, TRAF3, THAP4, TOP3A, NF1, NSD2, TTC3, RIMS2, CEP128, IFT74, SMAD2, FXR1, TNPO3, SPIDR, PRSS12, KIF2C, CCDC91, CPSF6, ST7L,
STT3B, KDM4B, GMEB1, CDC23, FNDC3B, MAP3K21, PSMA4, PICALM, GMIP, ICE1, ABCA13, TANK, DYRK1A, SLC33A1, ARAP2, SP3, CCNB1, RAPGEF5, LYST, YEATS2, BRIP1, DLG1, ST8SIA4, AKR1E2, ABI2,
HLTF, CDC27, BCL11B, ZNF532, RPH3AL, WDR44, ZBTB38, RICTOR, SH3RF1, HNRNPA2B1, TRPC1, STX6, NRIP1, PLOD2, EHMT1, KIF20B, UBAP2, RALBP1, LUC7L, KLHL2, UTP18, KRCC1, WDR27, STK11, RAB3IP,
TCFL5, MIB1, TUBGCP3, ATXN10, MTHFD2L, ASAP1, SEC31A, ZNF800, SPECC1, CHD7, FOCAD, ARHGAP5, CCDC134, CEP170, RNF13, LRCH3, RAD54B, PMS1, HPS5, LRBA, TDRD5, DOCK1, NIPBL, COL4A2, RSBN1L,
RARS1, PAPSS1, DGKA, CEP85, ITGB6, GPATCH8, CTTN, CALCOCO2, CPAP, TBC1D31, TXNDC16, BARD1, VRK2, LRPPRC, LCOR, NUSAP1, PPP6R2, GGA3, WDR33, LPAR3, NSD1, AUTS2, MARCHF7, FANCB, CDYL2,
POLQ, MLLT10, FNBP4, IMMP2L, VAPA, PTPN13, STAG1, DNAH14, VRK1, STK3, ESRP1, PCMTD1, IARS1, UBE2Q2, GLMN, GOLPH3L, SRBD1, ARID1A, NECTIN3, GDI2, MCTP2, CCSER1, PARD3, OBSCN, MTX2,
LATS1, SENP5, TFEC, PSD3, PRKDC, VAV2, CSE1L, GLS, IGSF1, EPSTI1, THOC2, SYT14, HSP90B1, CYP24A1, HIVEP3, CEP192, CDK13, TLL1, ZRANB3, GSDMC, CHD2, ITPKC, RBBP8, SYNJ1, FHIP1A,
SFPQ, TASOR, AGFG1, KANSL1, AKT3, PTGR1, EXOC6B, NAB1, KANSL1L, GCLM, OLA1, DNAJC5, GRHL2, KPNA1, CARNMT1, NAA38, STK24, GANAB, ATRX, SKIL, ZUP1, COG3, XPO1, ATRNL1, MAP3K4,
EPS15, TMPO, ATXN2, CELSR1, SYNE2, ERCC6L2, PIK3C3, HSP90B2P

Study: PMC9287963
